Methanococcus aeolicus Nankai-3: curated Gene Ontology annotations
Source: UniProt-GOA
Evidence codes: ISS sequence or structural similarity

L-fuculose-phosphate aldolase activity (molecular function, GO:0008738)
- fucA (L-fuculose phosphate aldolase): enables, ISS

UDP-N-acetyl-D-mannosamine dehydrogenase activity (molecular function, GO:0089714)
- wecC (UDP-N-acetyl-D-mannosamine dehydrogenase): enables, ISS

zinc ion binding (molecular function, GO:0008270)
- fucA: enables, ISS
